# GO0035239 tube morphogenesis

Organism: Mus musculus
Source: miEAA, miRWalk GO mature

microRNAs (6):
mmu-miR-124-3p, mmu-miR-181a-5p, mmu-miR-1a-3p, mmu-miR-297a-5p, mmu-miR-340-5p, mmu-miR-34b-5p
